# abolished protein localization to microtubule during mitotic interphase, with protein mislocalized to cytoplasmic foci

Organism: Schizosaccharomyces pombe
Source: PomBase single-locus phenotype annotations

A cell phenotype observed in the vegetative growth phase of the life cycle in which the localization of a protein to microtubules does not occur, and the protein is instead visible in one or a few foci or dots in the cytoplasm, during interphase of the mitotic cell cycle.

Genes whose perturbation gives this phenotype (1):
- klp5 (kinesin-8 family plus-end directed microtubule motor Klp5): klp6N/klp5C (fusion_or_chimera, Not assayed or wild type, microscopy) PMID:18799626

Identifier: FYPO:0003191
Synonyms: abolished protein localisation to microtubule during mitotic interphase, with protein mislocalised to cytoplasmic foci; protein localization to microtubule abolished during interphase, with protein mislocalized to cytoplasmic foci, during vegetative growth; protein localization to microtubule abolished during mitotic interphase, with protein mislocalized to cytoplasmic foci
Parent terms: is a abnormal protein localization to microtubule cytoskeleton during vegetative growth
